Organism: Homo sapiens
Source: DisGeNET, curated associations
Class: Disease or Syndrome

Associated genes (17):
- TLR4 (toll like receptor 4): score 0.60; CTD; 1 papers
- HBEGF (heparin binding EGF like growth factor): score 0.34; CTD; 1 papers
- NOS3 (nitric oxide synthase 3): score 0.32; CTD; 1 papers
- ACADM (acyl-CoA dehydrogenase medium chain): score 0.30; CTD; 1 papers
- ALDH2 (aldehyde dehydrogenase 2 family member): score 0.30; CTD; 1 papers
- ENO1 (enolase 1): score 0.30; CTD; 1 papers
- HSPA9 (heat shock protein family A (Hsp70) member 9): score 0.30; CTD; 1 papers
- LGALS2 (galectin 2): score 0.30; CTD; 1 papers
- LTF (lactotransferrin): score 0.30; CTD; 1 papers
- NOS2 (nitric oxide synthase 2): score 0.30; CTD; 1 papers
- OAT (ornithine aminotransferase): score 0.30; CTD; 1 papers
- SOD2 (superoxide dismutase 2): score 0.30; CTD; 1 papers
- SORD (sorbitol dehydrogenase): score 0.30; CTD; 1 papers
- AKR1A1 (aldo-keto reductase family 1 member A1): score 0.30; CTD; 1 papers
- PARK7 (Parkinsonism associated deglycase): score 0.30; CTD; 1 papers
- CRYL1 (crystallin lambda 1): score 0.30; CTD; 1 papers
- SNAI3 (snail family transcriptional repressor 3): score 0.30; CTD; 1 papers

Disease: Necrotizing Enterocolitis
UMLS: C0520459
